GO0031594 neuromuscular junction
Mus musculus, miEAA, miRWalk GO mature

microRNAs (33):
mmu-let-7b-5p mmu-mir-10a mmu-miR-10a-5p mmu-miR-124-3p mmu-miR-133a-3p mmu-miR-135a-5p mmu-miR-136-5p mmu-miR-140-5p mmu-miR-145a-5p mmu-miR-149-5p mmu-miR-15a-5p mmu-miR-16-5p mmu-miR-17-5p mmu-miR-181a-5p mmu-miR-19b-3p mmu-miR-1a-3p mmu-miR-206-3p mmu-miR-20a-5p mmu-miR-223-3p mmu-miR-24-3p mmu-miR-26a-5p mmu-miR-297a-5p mmu-miR-29b-3p mmu-miR-301b-3p mmu-miR-30e-5p
mmu-miR-324-3p mmu-miR-340-5p mmu-miR-362-5p mmu-miR-425-5p mmu-miR-541-5p mmu-miR-758-3p mmu-miR-7b-5p mmu-miR-9-5p
